DHRS4L1 (Homo sapiens): relations recorded in curated interaction databases

DHRS4L1 interacts with DHRS4L2 (BioGRID) [PMID 33961781]; E2F4 (BioGRID) [PMID 35253629]; PFDN5 (BioGRID) [PMID 33961781].